Organism: Sus scrofa
Source: Gene Ontology annotations
Aspect: biological process
Evidence codes: IEA electronic annotation

Genes annotated directly (1):
- SLC25A26 (solute carrier family 25 member 26): involved in, IEA

GO term: mitochondrial S-adenosyl-L-methionine transmembrane transport
The process in which S-adenosyl-L-methionine is transported across a mitochondrial membrane, into or out of the mitochondrion.
Identifier: GO:1990543
Parent terms: is a S-adenosyl-L-methionine transmembrane transport
